mantle zone of r7Ve
Mus musculus, Enrichr library Allen Brain Atlas

Set type: genes expressed above or below the brain average in a brain structure
Resource: http://www.brain-map.org/

Up-regulated or higher (301):
Or51e1, Iqgap1, DEFB116, Gja3, Cables2, Trpv6, Mat1a, Kcnj13, Kcnj1, Prox2, Ttc34, Abca13, Asb12, Olr1, Itgb1bp2, Galnt12, Dusp28, Hoxa2, C16ORF58, Gpx5, Cul4b, Alms1, Ccdc90b, Rrm1, Col4a6,
Lipe, Otx2, Pkn3, Pkp1, Plekhg2, Acot4, Irak1bp1, Nphs2, Sipa1l2, Ctnna3, Mis18bp1, Tmem61, Zfp518a, Cyp7a1, Krt5, Xpnpep2, Timp4, Sec31b, Tgfb1, Phox2a, Stard9, Ghr, Arhgap29, Nt5c1b, Cmc1,
Ppfibp2, Nek9, Tas2r146-ps1, Taar9, Nccrp1, LOC100505478, Nodal, Hdhd3, Fgfrl1, C3ORF33, Ipo8, Zan, Tlr5, Ankrd27, Smc1a, Ube2r2, Or51s1, Adam32, Inmt, SLCO1B3, Eci2, Qtrt2, Sit1, Tarbp2, Tmem80,
2510039O18Rik, Zc3h12c, Eya4, Aqp1, Mafk, Crispld2, Usp8, Il1rl2, Mkks, SAA2-SAA4, Hibch, Mxra8, Bmp10, Prg3, Bcl2a1a, Batf, Slc22a8, C16ORF90, Pgpep1l, Dram2, Kbtbd3, Fam174a, Acrbp, Nmral1, Tcirg1,
Mr1, Tmprss11a, Trpv4, Rnf152, Abcc4, Mier3, Mybpc3, Slc15a4, Calu, Pax8, Fes, Nkrf, Ptges3l, Brs3, Ric3, Shc4, Ido1, Mrpl10, Lrit2, Acaa2, Gadd45gip1, Nrm, Fzd4, Slc4a8, Lyzl6,
Sgcg, Kcna7, Gen1, Tmem208, Elmod2, Prlr, Cacna2d4, Col8a1, Apoa5, Tigd4, Poldip3, Art5, Ccdc42, Plekhn1, Asb14, Kcna10, Upk3b, Jak3, Klf1, Odf1, Mrpl22, Esrrg, Klb, TAZ, Sdr16c5,
Pax7, Ing1, Lipt2, Gsdmd, Hectd3, Lyz1, Ptprc, Gne, Sostdc1, Phox2b, Cldn2, Dipk1a, Pigx, Scgb3a1, Abca7, Nfyc, Brca1, Slc6a16, Ap1s3, Hepacam2, Msgn1, Stk17b, Cd300lf, Cep164, Cblif,
Folr1, Hmmr, Adamts5, Stra6, Nrl, Vrtn, Aass, Cdkl1, Mrpl9, Mettl15, C2ORF40, Adam7, Lrrc3c, Rgs10, Spint4, Mbd3l1, Tns1, Scaper, Ghrh, Spata22, Tmem39a, Csgalnact2, Ugt3a1, Sec16b, Ddt,
Tc2n, Slc24a5, Ubfd1, Creb3l1, Cln8, C9ORF173, Kl, Id1, Slco1c1, Tgfb2, Tmem225, Helq, Samhd1, Bivm, Timm17a, Eogt, Itpkb, Aspg, Kcnd1, Mavs, Cpt1a, Itgb2, Lgals3bp, Tyms, Pikfyve,
C2ORF42, Taf5, Tmem169, C1ORF146, Cpvl, Mitf, Pspn, Cep70, Tinag, Slc30a7, Lsp1, Mto1, Btnl9, Wfikkn1, Itpr2, Acad9, A2m, Spag4, Ooep, Zkscan2, Vwa2, Pcdh9, Il17d, Bhmt2, Pphln1,
Kcng2, Eif2a, C1galt1c1, SIGLEC8, Tbx15, C9ORF64, H2az2, Nod1, Lrrc52, Mmp2, Itgax, Dmxl1, Hoxb2, Dnmt3a, Pabir2, Zbtb49, Gjb3, Dnmt3b, Lpcat2, Hmox1, Abca4, Ubxn10, Ocel1, Ccdc61, Gimap1-gimap5,
Raver1, Cc2d1b, Mbnl1, Lama1, Acbd3, Kat5, Adamts3, Rhof, Trim72, Fam161a, Aurkb, Fancm, St8sia4, Hoxc4, Pcdhb2, Hmx1, Sftpc, Ubqln2, Scrn2, Caps2, C12ORF73, R3hdml, Tyw2, Comtd1, Gnai3,
Tyw3

Down-regulated or lower (300):
Pdzd4, Cnot6l, Tmeff2, Nudc, Spcs1, Plod2, Rab27a, Eif3m, Exosc7, Kras, Lmbr1, Rpap2, Ift38, Gamt, Nsf, Trafd1, Syce1, Macroh2a1, Esco1, OR2T8, Pafah1b2, Vma22, Aadac, Btbd3, Eef1b2,
Spink1, Pank1, Dnajc4, Med27, Gabrb2, Npepps, Crtc2, Tubg2, Tmem79, Use1, Rcc1, Ube2h, Rfc3, Anapc16, Cpne7, Nono, Gda, Cdc42ep2, Sh3yl1, Flcn, Kmt5c, Cnot10, Zmynd11, Nr3c1, Cyp17a1,
Zbtb8b, Nans, Rnf121, Ccn4, Mgat1, C12ORF10, Dcxr, Isca1, Tbc1d13, Ube2t, Nedd8, Ssx2ip, Enc1, Vipr2, Wwp2, Gpr4, Brox, Mical1, Fermt1, Peli1, Usp4, Lix1, Katnal1, St6gal1, Mical2,
Il13ra1, Kbtbd4, REG1A, Qpct, Ccnb2, Tgfbr1, Cpxm2, Ctsh, Nedd4l, Ahsa1, Herc1, Mtif2, Kctd16, Cdca7, Xpo1, Mmp17, Armc5, Arg1, Cav3, Fam20b, Trib3, Atp11b, Slc4a1ap, Gtf3c5, C6ORF62,
Gng4, Nme7, Fmo2, Gabra4, Polr3f, Eif2s1, Nucks1, Rchy1, Fbxw4, Oaf, Exosc10, Tafa3, Shmt1, Tef, Tomm6, Dapk2, Atp6v0d1, Mrps16, Pacrgl, Zfp42, Kansl1, Yju2, Dync1li1, Lect2, Apip,
Cry2, Tlcd4, Nell2, Stmn4, Alas1, Mrpl30, Taf12, Rab24, Wdr5, Tagap, Dgkg, Nsun4, Txndc12, Atpsckmt, Nkd1, Senp2, Mef2c, Uggt2, Cox7a2, Prr12, Gfpt2, Mast3, Rsbn1, Tmbim6, SERPINA1,
Tspyl1, Parp8, Myl6b, Dab1, Dctn6, OR13C8, CYP3A5, Matn4, Fgd6, Fbxw11, Cog2, Mageb16, Oplah, Llgl2, Cort, Senp6, Rrp7a, Fkbp1a, Gps1, Uhrf1, Yipf5, Xkr4, Bace2, Gpr26, Cog8,
Cripto, Lztr1, Eef1g, Lrrc3b, Atg13, Mrpl14, Rps21, Arid1b, Kri1, Dscam, Smpd4, Dhfr, Rab6a, Hook2, Chd3, Slc36a2, Phtf2, Rpl11, Exoc6, Prkca, Mis12, Kdm4b, Gatd1, Zbtb2, Stat5b,
Spats2l, Med29, Ptgs2, Med6, Cmklr2, Rps3, Cbx2, B3galnt1, Cyc1, Dcaf12, Sdccag8, Atad1, Zdhhc4, Rnasek, Marcksl1, Vti1b, Trappc9, Fgf3, Polr2h, Mtmr10, Psmd3, Pigyl, Selenok, Fubp1, Anapc4,
Ltf, Stk16, Med7, Rnf2, Cbx7, Pum1, Hpcal4, Mnd1, Mprip, Aqp3, Snrnp70, Aldh3a2, Miox, Bcl2l2, Ca4, Enpp3, Phf14, Osgep, Sfxn2, Mdfi, C5ORF30, Riok2, Amacr, Sltm, Rnpc3,
Lyplal1, Padi6, Srpk3, Evc, Tspan10, Cdh8, Mbl2, Mtmr9, Farp2, KIAA1598, Mas1, Ramp1, Dhx30, Iffo2, ZNF644, Pcdh1, Fbxo25, Poglut2, Mettl8, Hook1, Cinp, Angel2, Rnf180, Uqcrq, Pkm,
Nck2, Acp2, Sar1a, Pprc1, Nars2, Nrap, Prr14, Rtn4rl1, Api5, Hbs1l, Adpgk, Gtf2a2, Ppef2, Ssr3, Pecr, Srpx2, Enox1, Rfc4, Dpagt1, Mpo, Fmo1, Epm2aip1, Comt, Rps15, Stxbp2
